Organism: Dictyostelium discoideum
Source: Gene Ontology annotations
Aspect: biological process
Evidence codes: IMP mutant phenotype

Genes annotated directly (1):
- wasA (Wiscott-Aldrich syndrome protein): acts upstream of or within, IMP PMID:15728724

GO term: establishment or maintenance of actin cytoskeleton polarity
Any cellular process that results in the specification, formation or maintenance of polarized actin-based cytoskeletal structures.
Identifier: GO:0030950
Parent terms: is a actin cytoskeleton organization; is a establishment or maintenance of cytoskeleton polarity
